hsa-miR-500a-5p
Homo sapiens, DIANA-TarBase v9

Targets supported by Chimeric fragments (1):
NUP155

Targets supported by HITS-CLIP (128):
- ADAMTS6 (ADAM metallopeptidase with thrombospondin type 1 motif 6)
- AKIRIN2 (akirin 2)
- AMER3 (APC membrane recruitment protein 3)
- ARHGEF26 (Rho guanine nucleotide exchange factor 26)
- ARID1A (AT-rich interaction domain 1A)
- ARID2 (AT-rich interaction domain 2)
- ATM (ATM serine/threonine kinase)
- ATP6V1G1 (ATPase H+ transporting V1 subunit G1)
- ATXN1L (ataxin 1 like)
- ATXN2 (ataxin 2)
- ATXN7L3B (ataxin 7 like 3B)
- BCLAF1 (BCL2 associated transcription factor 1)
- BPTF (bromodomain PHD finger transcription factor)
- C8orf34 (chromosome 8 open reading frame 34)
- CAMTA1 (calmodulin binding transcription activator 1)
- CAND1 (cullin associated and neddylation dissociated 1)
- CBLL1 (Cbl proto-oncogene like 1)
- CBX5 (chromobox 5)
- CCND2 (cyclin D2)
- CCP110 (centriolar coiled-coil protein 110)
- CELSR2 (cadherin EGF LAG seven-pass G-type receptor 2)
- CHD1 (chromodomain helicase DNA binding protein 1)
- CHD7 (chromodomain helicase DNA binding protein 7)
- CHD9 (chromodomain helicase DNA binding protein 9)
- CIRBP (cold inducible RNA binding protein)
- CNBP (CCHC-type zinc finger nucleic acid binding protein)
- CNN3 (calponin 3)
- CPSF6 (cleavage and polyadenylation specific factor 6)
- CSTF2 (cleavage stimulation factor subunit 2)
- CWF19L2 (CWF19 like cell cycle control factor 2)
- DCAF1 (DDB1 and CUL4 associated factor 1)
- DCAF12 (DDB1 and CUL4 associated factor 12)
- DCX (doublecortin)
- DOCK3 (dedicator of cytokinesis 3)
- EFNB2 (ephrin B2)
- EIF4G1 (eukaryotic translation initiation factor 4 gamma 1)
- ELAPOR2 (endosome-lysosome associated apoptosis and autophagy regulator family member 2)
- ELAVL1 (ELAV like RNA binding protein 1)
- ELAVL3 (ELAV like RNA binding protein 3)
- ENSG00000228144
- ENSG00000281593
- EPB41L3 (erythrocyte membrane protein band 4.1 like 3)
- EPC2 (enhancer of polycomb 2)
- EPHA7 (EPH receptor A7)
- EVL (Enah/Vasp-like)
- EXOC6 (exocyst complex component 6)
- FAM117B (family with sequence similarity 117 member B)
- FAT4 (FAT atypical cadherin 4)
- GATAD2B (GATA zinc finger domain containing 2B)
- GPR75 (G protein-coupled receptor 75)
- GPRIN1 (G protein regulated inducer of neurite outgrowth 1)
- GRIA1 (glutamate ionotropic receptor AMPA type subunit 1)
- HACD2 (3-hydroxyacyl-CoA dehydratase 2)
- HIPK1 (homeodomain interacting protein kinase 1)
- HLA-B (major histocompatibility complex, class I, B)
- HUWE1 (HECT, UBA and WWE domain containing E3 ubiquitin protein ligase 1)
- KLHL11 (kelch like family member 11)
- LRP1B (LDL receptor related protein 1B)
- MACF1 (microtubule actin crosslinking factor 1)
- MAST2 (microtubule associated serine/threonine kinase 2)
- MBNL1 (muscleblind like splicing regulator 1)
- MDM4 (MDM4 regulator of p53)
- MET (MET proto-oncogene, receptor tyrosine kinase)
- MFHAS1 (multifunctional ROCO family signaling regulator 1)
- MGAT4A (alpha-1,3-mannosyl-glycoprotein 4-beta-N-acetylglucosaminyltransferase A)
- MLLT10 (MLLT10 histone lysine methyltransferase DOT1L cofactor)
- MMP16 (matrix metallopeptidase 16)
- MSMO1 (methylsterol monooxygenase 1)
- MYH9 (myosin heavy chain 9)
- NAA16 (N-alpha-acetyltransferase 16, NatA auxiliary subunit)
- NCOA4 (nuclear receptor coactivator 4)
- NDFIP1 (Nedd4 family interacting protein 1)
- NELL2 (neural EGFL like 2)
- NEUROG2 (neurogenin 2)
- NFAT5 (nuclear factor of activated T cells 5)
- NPEPPS (aminopeptidase puromycin sensitive)
- ONECUT2 (one cut homeobox 2)
- PALLD (palladin, cytoskeletal associated protein)
- PDCL3 (phosducin like 3)
- PHAX (phosphorylated adaptor for RNA export)
- PHF6 (PHD finger protein 6)
- PLK2 (polo like kinase 2)
- POU3F2 (POU class 3 homeobox 2)
- PRSS1 (serine protease 1)
- PTK2 (protein tyrosine kinase 2)
- PUS3 (pseudouridine synthase 3)
- RAB1A (RAB1A, member RAS oncogene family)
- RAPH1 (Ras association (RalGDS/AF-6) and pleckstrin homology domains 1)
- RASSF8 (Ras association domain family member 8)
- RBM12 (RNA binding motif protein 12)
- RBM19 (RNA binding motif protein 19)
- RBM22 (RNA binding motif protein 22)
- RPL36AL (ribosomal protein L36a like)
- RUNX1T1 (RUNX1 partner transcriptional co-repressor 1)
- SALL1 (spalt like transcription factor 1)
- SCML2 (Scm polycomb group protein like 2)
- SENP7 (SUMO specific peptidase 7)
- SGTB (small glutamine rich tetratricopeptide repeat co-chaperone beta)
- SLC22A17 (solute carrier family 22 member 17)
- SLITRK2 (SLIT and NTRK like family member 2)
- SMAD4 (SMAD family member 4)
- SMG1 (SMG1 nonsense mediated mRNA decay associated PI3K related kinase)
- SMG7 (SMG7 nonsense mediated mRNA decay factor)
- SNAPC3 (small nuclear RNA activating complex polypeptide 3)
- SOX11 (SRY-box transcription factor 11)
- SPEN (spen family transcriptional repressor)
- SYT11 (synaptotagmin 11)
- TFPI (tissue factor pathway inhibitor)
- THBS1 (thrombospondin 1)
- TMBIM4 (transmembrane BAX inhibitor motif containing 4)
- TMEM106C (transmembrane protein 106C)
- TMEM182 (transmembrane protein 182)
- TNPO1 (transportin 1)
- TPP2 (tripeptidyl peptidase 2)
- TRIP12 (thyroid hormone receptor interactor 12)
- TRPC1 (transient receptor potential cation channel subfamily C member 1)
- UBE4B (ubiquitination factor E4B)
- UHRF2 (ubiquitin like with PHD and ring finger domains 2)
- USP6NL (USP6 N-terminal like)
- USP7 (ubiquitin specific peptidase 7)
- VLDLR (very low density lipoprotein receptor)
- VPS37B (VPS37B subunit of ESCRT-I)
- VWA8 (von Willebrand factor A domain containing 8)
- WRNIP1 (WRN helicase interacting protein 1)
- YTHDF3 (YTH N6-methyladenosine RNA binding protein F3)
- ZFHX3 (zinc finger homeobox 3)
- ZNRF2 (zinc and ring finger 2)
- ZSWIM6 (zinc finger SWIM-type containing 6)

Targets supported by HITS-CLIP, PAR-CLIP (7):
- AP2B1 (adaptor related protein complex 2 subunit beta 1)
- CCT7 (chaperonin containing TCP1 subunit 7)
- DDX3Y (DEAD-box helicase 3 Y-linked)
- DENND4B (DENN domain containing 4B)
- KCMF1 (potassium channel modulatory factor 1)
- NCOA6 (nuclear receptor coactivator 6)
- WDR75 (WD repeat domain 75)

Targets supported by HITS-CLIP, PAR-CLIP, qCLASH (1):
QSER1

Targets supported by Luciferase Reporter Assay (3):
TAX1BP1 OTUD7B CYLD

Targets supported by PAR-CLIP (241):
C2CD3, PNPLA8, ESCO2, ZFYVE1, USP32, TMEM209, PATZ1, PANK3, OAS2, TRA2B, KIAA0232, ATP8B2, FNBP1, PLEKHM3, RNGTT, MGA, PDZD8, BARD1, BICD2, ZBTB10, YOD1, SRSF9, MCM5, GOLIM4, AP1G1,
FAM107B, AMMECR1, GSK3B, TNPO2, DHX33, PSMA1, XIAP, MAP3K4, ZIC5, CCT5, MED1, TIA1, MBTD1, PYCR2, KDM7A, DPH6, DDX17, EDEM1, LIPA, TTC3, ATP2A2, IKZF4, FAM133A, H2BC3, MCL1,
PIM2, TUBA1A, GATAD2A, EIF2S2, ADGRL3, SPRED1, PPP1R12A, MRPL20, RAB14, NDUFB2, EIF3A, KLHDC4, DUSP14, ARCN1, MOSMO, MINDY3, PTPRJ, YWHAH, MDM2, IARS1, TCF20, RBM47, TPD52L2, DEK, CAMK1D,
MYL6, YWHAQ, RIMS1, MTHFD2, RPLP2, SMARCA5, NIPBL, IP6K1, RIC1, CCSER2, MCM3, ENSG00000285253, ZNF160, UHMK1, KDM3A, IST1, RAB21, TUBA1B, RRM1, ZNF664, MT-ND3, PTCH1, CBLB, SUB1, FBXO21,
TMBIM1, KPNB1, AGO2, MAP10, IPO7, USP47, ZC3H12C, MIDN, TMTC3, UMAD1, POFUT1, NUP205, HSP90AB1, PNMA5, NME6, SMARCC2, CETN3, CDK13, B3GNT7, ZBED6, FOXC1, PTPN11, ATRX, ZBTB43, CRYBG3,
NAA15, FOCAD, EZR, LSS, AGPAT5, CDON, CLCN3, TP53INP1, RNF19A, IMPDH2, WASL, FNDC3B, MTNAP1, MSH6, TMEM41B, QKI, ZNF784, TRABD, KLHL28, INKA2, MED28, PPP4R1, ANKRD33B, RPS4X, SCD,
MEF2A, CDKN1B, CLIC4, GNPDA1, YWHAG, RXFP1, SEC23B, ACTR2, CLOCK, KRAS, EIF4A2, ARPC2, RPE, RC3H2, NELFCD, POU2F1, NUP58, ZNF670, ITCH, OGT, NUFIP2, IGF1R, ZDHHC2, SMG5, SRSF1,
TP53INP2, VIRMA, CCDC88A, SERTAD2, RPF2, ARB2A, MORC3, CNOT9, ZNF266, LDHB, TTC33, ZHX1, EFNA3, BIRC3, SAMSN1, MTPN, SLC1A1, ADNP2, RMDN3, FMR1, PABPC3, PPIG, AP3S2, RBMS2, GNPNAT1,
RPA1, ZDHHC20, ITPRID2, CREBRF, NFIB, S100A11, RFX7, SFPQ, CHST12, FBXW7, HADHB, TYMS, ZBTB20, DUSP12, TMEM167A, SEL1L, RPAP3, NDUFS1, TOPORS, UBE2K, BMI1, DDX39A, INTS6, WASHC4, KPTN,
CDC34, G3BP2, ZNF518A, MEX3C, PPP3CA, WDR4, CCT4, PRPF19, JARID2, FOXJ3, GEN1, MRPS5, TLCD3A, NSL1, ZFAND5, CAPZA1

Targets supported by PAR-CLIP, qCLASH (1):
- ABL2 (ABL proto-oncogene 2, non-receptor tyrosine kinase)

Targets supported by qCLASH (16):
ADH5 ARF6 DVL3 EPHX2 FJX1 HAT1 HSD3B7 INSR LYPLA1 OSBPL11 PGD TOX TTC9C TXNRD1 UTP20 ZBTB24
